Tumor Predisposition Syndrome 2
Homo sapiens, Rat Genome Database disease ontology annotations

An autosomal recessive cancer predisposition syndrome characterized by the onset of various types of tumors or malignancies in young adulthood. Caused by homozygous or compound heterozygous germline mutation in the MBD4 gene on chromosome 3q21.

Identifier: DOID:9000676
Synonyms: MANS; MBD4-ASSOCIATED NEOPLASIA SYNDROME; TPDS2
Parent terms: is a Tumor Predisposition Syndrome
Evidence codes: IAGP association of genotype and phenotype

Genes annotated directly (1):
- MBD4 (methyl-CpG binding domain 4, DNA glycosylase): IAGP from ClinVar; IAGP from ClinVar PMID:16199547; IAGP from ClinVar PMID:25741868; 1 more | susceptibility, IAGP from OMIM
